# abnormal lung saccule morphology

Organism: Mus musculus (genes given as human orthologs)
Source: Harmonizome dataset MPO Gene-Phenotype Associations
Set type: phenotype
Association: gene-phenotype associations from phenotyping studies of knockout mice
Measurement: association by various assays depending on phenotype

any structural anomaly of the transient dilations of the developing alveolar (or transient) ducts, which transform into a transitory alveolar duct as soon as it develops further branches; the last transitory saccule formed on each pathway is a terminal saccule that develops into an alveolar sac after birth (Mammalian Phenotype Ontology, MP_0010825)

Genes (26):
ABCA3, ADAM17, BMPER, CCN2, CELSR1, DHCR7, FGF18, FOXF1, GATA4, GLI2, HOXA5, ITGA8, LAMC1, MAPK6, MAPK8IP3, NFIB, NKX2-1, PTHLH, RASSF9, SHH, STK40, TGFB3, TMEM38B, TRIP11, VANGL2,
ZNF148

Link: http://www.informatics.jax.org/searches/Phat.cgi?id=MP:0010825
